Organism: Homo sapiens
Source: Harmonizome dataset Reactome Pathways 2014
Set type: pathway

Genes (20):
- AMOTL1 (angiomotin like 1)
- WWC1 (WW and C2 domain containing 1)
- CASP3 (caspase 3)
- SAV1 (salvador family WW domain containing protein 1)
- TJP2 (tight junction protein 2)
- NPHP4 (nephrocystin 4)
- MOB1A (MOB kinase activator 1A)
- TJP1 (tight junction protein 1)
- AMOTL2 (angiomotin like 2)
- LATS1 (large tumor suppressor kinase 1)
- YWHAB (tyrosine 3-monooxygenase/tryptophan 5-monooxygenase activation protein beta)
- YWHAE (tyrosine 3-monooxygenase/tryptophan 5-monooxygenase activation protein epsilon)
- STK3 (serine/threonine kinase 3)
- LATS2 (large tumor suppressor kinase 2)
- AMOT (angiomotin)
- DVL2 (dishevelled segment polarity protein 2)
- MOB1B (MOB kinase activator 1B)
- WWTR1 (WW domain containing transcription regulator 1)
- STK4 (serine/threonine kinase 4)
- YAP1 (Yes1 associated transcriptional regulator)

Set: Signaling by Hippo
Link: http://www.reactome.org/PathwayBrowser/#/R-HSA-2028269
